# platelet dense granule

Organism: Homo sapiens
Source: Harmonizome dataset COMPARTMENTS Text-mining Protein Localization Evidence Scores
Set type: cellular component
Association: protein-cellular component associations from automated text-mining of biomedical literature
Measurement: association by text-mining

Electron-dense granule occurring in blood platelets that stores and secretes adenosine nucleotides and serotonin. They contain a highly condensed core consisting of serotonin, histamine, calcium, magnesium, ATP, ADP, pyrophosphate and membrane lysosomal proteins. (Gene Ontology, GO_0042827)

Genes (76):
HPS1, HPS3, AP3B1, HPS4, BLOC1S6, HPS5, CD63, RAB38, BLOC1S5, SLC35D3, RAB27A, RABGGTA, PF4, HPS6, PPBP, SELP, RAB27B, LYST, BLOC1S4, TYRP1, P2RX1, RAB32, DTNBP1, ZBTB14, MREG,
RUNX1, BLOC1S3, F5, ITGA2B, NBEA, F2R, SLC24A5, VWF, UXT, ABCC5, RAB31, ZIC1, VPS33A, WRNIP1, CYTH2, STX2, TYR, GP6, UNC13D, VASP, LIG3, GADD45G, SLC45A2, RALA, USO1,
P2RY2, OCA2, MYO5A, SYTL4, INPP5D, CR2, PRDX5, SLC6A4, SNAPIN, PCLAF, TLN1, ENPP2, CPB2, LAMP1, EXOC2, ADORA2A, LAMP2, MLPH, ABCC4, AIRE, CNOT2, HADHA, SYK, FPR1, PLD2,
TBX1
